Organism: Caenorhabditis elegans
Source: WormEnrichr library GO Biological Process GeneRIF Predicted zscore
Set type: genes predicted for the term from their co-expression with genes already linked to it

Genes (200):
clr-1, noah-1, Y75B8A.13, vab-10, emc-1, larp-1, D2005.6, mrck-1, rga-2, lam-2, usp-5, ppm-1.D, hbl-1, mig-38, gei-4, plx-1, cmtr-1, F56A8.3, Y39G10AR.11, Y53F4B.18, sec-61.A, lron-11, C53C11.5, plx-2, R09E10.5,
emb-5, sur-2, xrn-1, chd-7, sel-2, Y75B8A.6, vps-50, W03B1.1, wnk-1, H05C05.1, vgln-1, let-2, ebax-1, coh-1, dex-1, tftc-1, pqn-20, dpy-28, gck-4, top-2, pis-1, ribo-1, let-805, tub-2, fli-1,
mep-1, W04A8.6, sup-26, srgp-1, alg-2, grdn-1, cdh-5, cpt-1, dnj-27, C14B9.2, sma-1, cdk-12, gpb-1, tol-1, cam-1, lrp-2, dip-2, chc-1, ztf-6, ebp-1, stt-3, myrf-2, mtm-3, unc-70, mig-6,
lam-3, atx-2, ver-3, col-99, git-1, syg-2, Y79H2A.3, C09F9.4, lin-36, par-1, set-26, F53B3.5, Y50D7A.8, Y77E11A.7, sam-10, col-76, Y59C2A.2, Y42H9AR.1, unc-44, aat-3, enpl-1, dhhc-8, reps-1, gei-8, efn-4,
uggt-1, hsp-3, tsct-2, gpa-16, Y71F9AL.9, mcd-1, hecd-1, eat-20, etr-1, lrk-1, attf-3, lin-13, fln-2, cdc-25.2, ama-1, hch-1, ssl-1, B0353.1, Y51F10.3, cdh-1, tlf-1, tsg-101, mtm-10, ntl-4, rga-9,
magi-1, snrp-200, C09F9.2, rbc-2, unc-40, cfim-2, let-268, pqn-15, emc-5, sdc-3, dgn-1, zoo-1, Y71G12B.13, gogo-1, epi-1, cdh-4, F46H5.4, Y65B4BL.1, unc-34, ret-1, npp-25, tlk-1, lat-1, pqn-87, wve-1,
pdi-2, lam-1, ajm-1, R148.3, spc-1, dcp-66, src-1, dys-1, fzr-1, osg-1, bris-1, tmem-131, clec-78, tln-1, prp-8, cip-2A, M03C11.3, bltp-3B, F26A10.2, set-16, let-526, cbp-1, rig-4, sec-16A.2, ced-7,
chd-3, Y67H2A.10, pqn-65, dlg-1, sptf-3, emb-9, sqt-3, syg-1, W05B2.2, lem-2, sax-7, crb-1, T04F8.9, noah-2, jac-1, fasn-1, egl-46, vab-1, pat-3, mel-28, igcm-1, cdh-3, let-711, C06B8.7, ten-1

Gene set: nucleic acid metabolic process (GO:0090304)
